Gene list: mmu-miR-1971
Species: Mus musculus
Database: Enrichr library miRTarBase 2017
Set type: experimentally supported targets of a microRNA
Resource: http://mirtarbase.mbc.nctu.edu.tw/

Genes (72):
Adarb1 Abcg1 Ptpn7 C4ORF46 Ercc4 Abcd2 Tmod1 Gemin8 GPR75-ASB3 Pdzd2 Slc4a4 Rpl7l1 Tns4 Pwwp2a Hltf Usp45 S1pr3 Hyal1 Rprd1a Chrnb4 Emc8 Irgc Camk4 Rhag Qpct
B4galt6 Cxcl11 Kif5b Ank Glrx2 Tcea1 C9ORF64 F2r Hecw1 Edaradd Gabpb1 Tprkb Fndc7 Hpgds Myo1e Pla2g2d Clmn Stxbp4 Ybey Gnal Nav1 Med16 Chek2 Haus2 Pik3c2a
Tmlhe Ubxn2a Tet1 Bri3bp Samd8 Cmtm3 Tead4 Iho1 Ndufaf7 Mpp7 Dkc1 Ubxn8 Rcbtb1 Zfp316 Rhbdl2 Gga2 Syt11 C8ORF34 Pkd2 Mc1r Kremen2 Tbc1d24
